GO term: response to alkaline pH
Species: Gallus gallus
Database: Gene Ontology annotations
Description: Any process that results in a change in state or activity of a cell or an organism (in terms of movement, secretion, enzyme production, gene expression, etc.) as a result of a pH stimulus with pH > 7. pH is a measure of the acidity or basicity of an aqueous solution.
Identifier: GO:0010446
Synonyms: response to basic pH
Parent terms: is a response to pH
Child terms with annotated genes: cellular response to alkaline pH (1)
Aspect: biological process
Evidence codes: IEA electronic annotation

Genes annotated directly (1):
- ACER1 (alkaline ceramidase 1): involved in, IEA

Further genes annotated to more specific terms (1):
- INSRR (insulin receptor related receptor)
